GAD Gene-Disease Associations
Organism: Homo sapiens
Source: Harmonizome
Gene-disease associations curated from genetic association studies

snp allelic association: APOE
  disease cluster belonging to disease group other (Genetic Association Database)
peutz-jeghers syndrome: STK11
  OMIM mapping confirmed by DO. [SN]. (Human Disease Ontology, DOID_3852)
gastroesophageal reflux: CYP2C19
  Retrograde flow of gastric juice (GASTRIC ACID) and/or duodenal contents (BILE ACIDS; PANCREATIC JUICE) into the distal ESOPHAGUS, commonly due to incompetence of the LOWER ESOPHAGEAL SPHINCTER. (Experimental Factor Ontology, EFO_0003948)
psychiatric status: HTR2A
  disease cluster belonging to disease group other (Genetic Association Database)
epstein-barr virus: TP53
  disease cluster belonging to disease group immune (Genetic Association Database)
impaired proinsulin conversion: INS
  disease cluster belonging to disease group other (Genetic Association Database)
urinary stone: VDR
  disease cluster belonging to disease group metabolic (Genetic Association Database)
noonan syndrome: KRAS, PTPN11, RAF1, SOS1
  OMIM mapping confirmed by DO. [SN]. (Human Disease Ontology, DOID_3490)
phenylketonuria: PAH
  An amino acid metabolic disorder that is characterized by a mutation in the gene for the hepatic enzyme phenylalanine hydroxylase (PAH), rendering it nonfunctional. (Human Disease Ontology, DOID_9281)
low back pain: CYP2D6
  An unpleasant sensation characterized by physical discomfort (such as pricking, throbbing, or aching) localized to the lower back. (Human Phenotype Ontology, HP_0003419)
retinitis pigmentosa.: RHO, ROM1
  A retinal degeneration characterized by the gradual deterioration of the photoreceptors or the retinal pigment epithelium of the retina leading to progressive sight loss. (Human Disease Ontology, DOID_10584)
oocytes: GRIN2B, NPR3
catecholamine turnover: TH
  disease cluster belonging to disease group other (Genetic Association Database)
treacher collins: TCOF1
  disease cluster belonging to disease group developmental (Genetic Association Database)
hepatitis c; icterus; jaundice: IFNL3
  disease cluster belonging to disease group infection (Genetic Association Database)
stevens-johnson syndrome: HLA-B, POU5F1, PSORS1C1
skeletal responsiveness to estrogen: ERAL1
  disease cluster belonging to disease group metabolic (Genetic Association Database)
agenesis of the corpus callosum: SLC12A6
  Absence of the corpus callosum as a result of the failure of the corpus callosum to develop, which can be the result of a failure in any one of the multiple steps of callosal development including cellular proliferation and migration, axonal growth or glial patterning at the midline. (Human Phenotype Ontology, HP_0001274)
aging and longevity: GPX1, SOD2
  disease cluster belonging to disease group aging (Genetic Association Database)
diabetic retinopathy.: AGER
  Disease of the RETINA as a complication of DIABETES MELLITUS. It is characterized by the progressive microvascular complications, such as ANEURYSM, interretinal EDEMA, and intraocular PATHOLOGIC NEOVASCULARIZATION. (Experimental Factor Ontology, EFO_0003770)
alpha2-macroglobulin: A2M
  disease cluster belonging to disease group other (Genetic Association Database)
peyronie's disease: SERPINA1
  OMIM mapping confirmed by DO. [SN]. (Human Disease Ontology, DOID_8616)
meningomyelocele: FOLR1, FOLR2, FOLR3, MTHFR, SLC19A1
antiphospholipid syndrome; leprosy, multibacillary: APOH
  disease cluster belonging to disease group immune (Genetic Association Database)
efavirenz pharmacokinetics: ABCB1, CYP2B6, CYP3A4, CYP3A5
  disease cluster belonging to disease group pharmacogenomic (Genetic Association Database)
fundus albipunctatus: RDH5
  A fundus dystrophy that is characterized by discrete uniform white dots over the entire fundus with greatest density in the midperiphery and no macular involvement. (Human Disease Ontology, DOID_11105)
retinopathy of prematurity; vitreoretinopathy, proliferative: F5, FZD4
  disease cluster belonging to disease group vision (Genetic Association Database)
tryptophan catabolism: IFNG
  disease cluster belonging to disease group unknown (Genetic Association Database)
carotid intima-media thickness: ACE, ADD1, AGT, AGTR1, GNB3, NOS3
  disease cluster belonging to disease group cardiovascular (Genetic Association Database)
insomnia: CLOCK
  Disorders characterized by impairment of the ability to initiate or maintain sleep. This may occur as a primary disorder or in association with another medical or psychiatric condition (Experimental Factor Ontology, EFO_0004698)
